# chronic ulcer of skin

Organism: Mus musculus
Source: Rat Genome Database disease ontology annotations
Evidence codes: IMP mutant phenotype; ISO sequence orthology

An ULCER of the skin and underlying tissues.

Genes annotated directly (11):
- Gnaq (guanine nucleotide binding protein, alpha q polypeptide): ISO from ClinVar PMID:23656586
- Icam1 (intercellular adhesion molecule 1): ISO PMID:8099861
- Pdgfra (platelet derived growth factor receptor, alpha polypeptide): ISO PMID:16383039
- Mmp9 (matrix metallopeptidase 9): susceptibility, ISO PMID:21455563
- Pdgfa (platelet derived growth factor, alpha): ISO PMID:16383039
- Ngf (nerve growth factor): ISO from CTD PMID:24244623
- Fgf2 (fibroblast growth factor 2): ISO PMID:19638336
- Plcb3 (phospholipase C, beta 3): IMP PMID:10669417
- Lama3 (laminin, alpha 3): ISO from CTD PMID:12915477
- Itgb2 (integrin beta 2): ISO from CTD PMID:9653089
- Pepd (peptidase D): ISO from CTD PMID:16470701

Further genes annotated to more specific terms (36):
Pstpip1, Mir17, Itgam, Tlr4, Crp, Mir21a, Vegfa, Cxcl10, Il10, Plat, Notch1, Hif1a, H19, Slc11a1, Nlrp3, Mefv, Mir210, Mmp2, Il15, Mbl2, Kdr, Adipoq, Esr2, Il1b, Hfe,
Hspa1b, Il2ra, Lepr, Igf1, Ager, Masp2, Gja1, Ptx3, Fgfr2, Mc4r, Nod2

Identifier: DOID:8549
Synonyms: callous ulcer; indolent ulcer; skin ulcer; skin ulcers
Parent terms: is a skin disease; is a Ulcer
Child terms with annotated genes: Buruli ulcer disease (1); ulcer of lower limbs (24); pyoderma gangrenosum (10); decubitus ulcer (5)
